increased retina photoreceptor cell number
Mus musculus, Mouse Genome Informatics, Mammalian Phenotype annotations of single-gene genotypes

greater than the expected number of rods and/or cones

Identifier: MP:0006070
Synonyms: increased retinal photoreceptor cell number
Parent terms: is a abnormal retina photoreceptor morphology; is a increased sensory neuron number
Child terms with annotated genes: increased retina cone cell number (5); increased retina rod cell number (1)

Genes whose perturbation gives this phenotype (3):
- Atoh7 (atonal bHLH transcription factor 7): Atoh7<tm1(Neurod1)Whk>/Atoh7<tm2(Neurod4)Whk> PMID:18787067
- Foxn4 (forkhead box N4): Foxn4<tm1Xia>/Foxn4<tm1Xia> PMID:15363391
- Ngfr (nerve growth factor receptor (TNFR superfamily, member 16)): Ngfr<tm1Jae>/Ngfr<tm1Jae> PMID:12589782

Further genes annotated to more specific terms (4):
- Prph2 (peripherin 2)
- Rorb (RAR-related orphan receptor beta)
- Nrl (neural retina leucine zipper gene)
- Mapk8 (mitogen-activated protein kinase 8)
